Cancer stem cells, Kidney
Homo sapiens, singleCellBase

Papers: Identification of a novel cancer stem cell subpopulation that promotes progression of Human fatal renal cell carcinoma by single-cell RNA-seq analysis
Tissue: Kidney

Markers, PMID 33162821 (6):
- CDK1 (cyclin dependent kinase 1)
- CENPF (centromere protein F)
- MKI67 (marker of proliferation Ki-67)
- PCLAF (PCNA clamp associated factor)
- TOP2A (DNA topoisomerase II alpha)
- UBE2C (ubiquitin conjugating enzyme E2 C)
